# TG(18:1(11Z)/18:1(11Z)/18:4(6Z,9Z,12Z,15Z))

Organism: Homo sapiens
Source: Harmonizome dataset HMDB Metabolites of Enzymes
Set type: metabolite
Association: protein-metabolite associations by manual literature curation
Measurement: association by literature curation

Genes (34):
CES1, DGAT1, APOC3, CEL, APOB, PNLIPRP1, CPT1B, MTTP, APOA1, SLC27A1, LPL, MOGAT3, LIPC, CETP, MOGAT2, APOE, CPT1A, CD36, MOGAT1, LIPA, PNLIPRP2, PNPLA3, PNPLA4, APOA5, PLB1,
LIPF, LIPE, LIPG, PNLIP, CPT2, MGLL, P4HB, DGAT2, APOA4

Link: http://www.hmdb.ca/metabolites/HMDB49276
